snRNA modification
Drosophila melanogaster, Gene Ontology annotations

The covalent alteration of one or more nucleotides within snRNA, resulting in a change in the properties of the snRNA.

Identifier: GO:0040031
Parent terms: is a RNA modification; is a snRNA processing
Child terms with annotated genes: snRNA pseudouridine synthesis (3); snRNA methylation (5)
Aspect: biological process
Evidence codes: IBA biological aspect of ancestor

Genes annotated directly (2):
- CG1239 (uncharacterized protein): involved in, IBA
- bin3 (bicoid-interacting protein 3): involved in, IBA

Further genes annotated to more specific terms (7):
- scaRNA:MeU4-A65 (small Cajal body-specific RNA : MeU4-A65)
- Nop60B (Nucleolar protein at 60B)
- scaRNA:MeU2-C41 (small Cajal body-specific RNA : MeU2-C41)
- scaRNA:MeU2-C28 (small Cajal body-specific RNA : MeU2-C28)
- Nop10 (Nop10 ribonucleoprotein)
- Mettl4 (Methyltransferase like 4)
- NHP2 (NHP2)
